malonyl-CoA decarboxylase activity
Mus musculus, Gene Ontology annotations

Catalysis of the reaction: malonyl-CoA = acetyl-CoA + CO2.

Identifier: GO:0050080
Parent terms: is a carboxy-lyase activity
Aspect: molecular function
Evidence codes: EXP inferred from experiment; IBA biological aspect of ancestor; IDA direct assay; IEA electronic annotation; ISO sequence orthology; ISS sequence or structural similarity

Genes annotated directly (1):
- Mlycd (malonyl-CoA decarboxylase): enables, EXP PMID:17030679; IDA PMID:23746352; IEA; ISS; 2 more
